microRNA set: RPN1
Species: Homo sapiens
Database: miEAA, miRTarBase mature

microRNAs (3):
- hsa-miR-103a-3p
- hsa-miR-26b-5p
- hsa-miR-375-3p
